Disease: teratocarcinoma
Species: Rattus norvegicus
Database: Rat Genome Database disease ontology annotations
Description: A mixed germ cell tumor that is a mixture of teratoma with embryonal carcinoma, or with choriocarcinoma, or with both.
Identifier: DOID:3305
Synonyms: mixed embryonal carcinoma and teratoma; teratocarcinomas
Parent terms: is a mixed cell type cancer; is a germ cell and embryonal cancer; is a mixed germ cell cancer
Evidence codes: IAGP association of genotype and phenotype; ISO sequence orthology

Genes annotated directly (5):
- Afp (alpha-fetoprotein): ISO PMID:68943
- Dab2 (DAB adaptor protein 2): ISO from ClinVar PMID:25741868
- Dnd1 (DND microRNA-mediated repression inhibitor 1): IAGP PMID:22655094
- Dnd1<ter>: IAGP PMID:22655094
- H19 (H19 imprinted maternally expressed transcript): ISO PMID:18719115
